mismatch repair complex
Danio rerio, Gene Ontology annotations

Any complex formed of proteins that act in mismatch repair.

Identifier: GO:0032300
Parent terms: is a protein-containing complex; part of intracellular anatomical structure
Aspect: cellular component
Evidence codes: IBA biological aspect of ancestor; IEA electronic annotation

Genes annotated directly (4):
- mlh1 (mutL homolog 1, colon cancer, nonpolyposis type 2 (E. coli)): part of, IEA
- mlh3 (mutL homolog 3 (E. coli)): part of, IEA; IBA
- pms1 (PMS1 homolog 1, mismatch repair system component): part of, IEA
- pms2 (PMS1 homolog 2, mismatch repair system component): part of, IEA
